Organism: Homo sapiens
Source: DisGeNET, all sources
Class: Disease or Syndrome

Score 0.3 or more (5):
- SMN1 (survival of motor neuron 1, telomeric)
- SMN2 (survival of motor neuron 2, centromeric)
- TRPV4 (transient receptor potential cation channel subfamily V member 4)
- ASCC1 (activating signal cointegrator 1 complex subunit 1)
- ATAD3A (ATPase family AAA domain containing 3A)

Score 0.1 to 0.3 (27):
DYNC1H1, BICD2, UBA1, VRK1, ASAH1, IGHMBP2, TRIP4, VAPB, DNAJB2, TK2, SIGMAR1, EXOSC8, CHCHD10, ATP7A, STMN1, MAP1B, NAIP, PLS3, SNRPN, TBCE, DYSF, CNTNAP1, SNURF, KCNK9, PLEKHG5,
LSM2, FBXO38

Score below 0.1, mostly text-mined (288):
GEMIN2, IGFALS, SOD1, ACTB, BCL2, FUS, TP53, SERF1A, IGF1, ZPR1, NCALD, DMD, MSTN, GTF2H2, SCAF11, NHERF2, ZEB2, SCO2, SYNCRIP, KHDRBS1, GUSBP14, DDX20, GUSBP3, GUSBP1, AR,
COPA, NEFL, HDAC9, CARM1, IFI44, TARDBP, DCPS, EXOSC3, WDR77, TMEM41B, SERF1B, H3P33, AAVS1, ACVR2B, AKT1, ALB, CDK5, MAPK14, CTNNB1, DES, ETFA, GARS1, GJB1, GTF2H1, LMNA,
MUC1, PTEN, RPL3, SLCO2A1, SNCA, TIA1, VIM, NRXN2, CHP1, CORO1C, PART1, HTRA2, DROSHA, PLA1A, RNPC3, SLC7A10, SLC25A21, CARD16, CHODL, LIX1, ACHE, ADRB2, AGRP, ALPI, ALPP,
ANG, ANXA1, APOE, ARSF, ATP6V1B2, BCL2L1, HCN2, BICD1, BMP4, CALR, CANX, CASP3, CASP8, CAT, CD36, CD40, CD47, CHML, CNTN1, COMP, CREB1, CREM, CRK, HAPLN1, CSF2,
CTF1, CCN2, DNM1, DPP4, TYMP, EEF1D, ELAVL4, EMX1, EPHA4, ERBB4, ERCC2, ERCC3, FCN2, FOXO1, FUT1, KDSR, GAPDH, GART, GATA6, GCG, GCHFR, GFAP, GM2A, GRIN2A, GSK3B,
GTF2H3, GTF2H4, HTT, HDAC2, HEXA, NRG1, HNRNPA1, HOXA5, HSPG2, IAPP, IGF1R, IGF2, IL1B, IL6, IL12A, KIT, LAMC2, LBR, LGALS3, MBP, MDM2, MDM4, MECP2, RAB8A, MAP3K10,
MNAT1, MYH7, MYOG, NUCLEOLIN, NEDD8, NEFH, NFKB1, NOS1, NOS2, OXA1L, PAX3, PAX7, PFN1, PGK1, PML, PPARG, MAPK1, MAPK10, PSMD4, PTGS2, PVALB, RAB1A, RELA, RNASE4, BRD2,
RPL9, RPS6KB2, RYR1, S100A1, S100A10, S100B, ATXN2, CCL2, CCL18, CCL21, XCL1, SRSF1, TRA2B, SLC1A3, SPP1, SRF, STAT5A, STAT5B, STATH, SYT1, TBCD, PPP1R11, TFRC, TNF, TRH,
TTN, UCHL1, VDAC2, BEST1, ZAP70, AIMP2, SPPM, CDK2AP1, COIL, KHSRP, BECN1, SOCS2, CDK5R1, ARHGEF7, SQSTM1, BCL10, ARTN, KLF4, GRAP2, NR1D1, CLOCK, MAD2L1BP, NCOR2, HDAC4, SLC23A2,
ABCB6, RBM7, HNRNPR, POP7, SMNDC1, PRMT5, FST, AHSA1, CELF2, PPARGC1A, GUSBP15, STRAP, ITGA11, MORC2, SETX, KIF1B, NCDN, CD2AP, NUP62, RNF19A, POLDIP2, EIF3K, SGSM3, KLF15, GEMIN4,
DCTN4, LEF1, POP5, VPS54, ARID4B, GEMIN8, WRAP53, KIDINS220, CIP2A, ARHGAP22, GORASP1, WNK1, GEMIN6, CCDC8, MAGT1, STARD13, SLC25A46, CDCA5, FBXO32, C9orf72, CYP4V2, HCN1, GTF2H5, MIR146A, MIR206,
MIR223, MIR23A, MIR335, MIR375, MIR431, OCLNP1, HNRNPA1P10, POTEF, RNU4ATAC, RNU6ATAC, OCLN, UPK3B, H3P40

Disease: Spinal Muscular Atrophy
UMLS: C0026847
